Cell type: Plasmacytoid dendritic cell(pDC), Lymph node
Species: Homo sapiens
Database: CellMarker 2.0
Cell Ontology: CL:0000784
Papers: Epigenomics and Single-cell Sequencing Define a Developmental Hierarchy in Langerhans Cell Histiocytosis. Cancer discovery 2019 (PMID 31345789)
Tissue: Lymph node
Condition: normal

Marker genes (1):
- IL3RA (interleukin 3 receptor subunit alpha): experiment (PMID 31345789)
